Organism: Homo sapiens
Source: GenCC gene-disease validity submissions

Genes (1):
- DSPP (dentin sialophosphoprotein): strong (autosomal dominant, Labcorp Genetics (formerly Invitae)) PMID:11175779 PMID:11175790; supportive (autosomal dominant, Orphanet)

Disease: dentinogenesis imperfecta type 3
Identifier: MONDO:0007442
